Organism: Homo sapiens
Source: DisGeNET, all sources
Class: Neoplastic Process

Score below 0.1, mostly text-mined (15):
- YWHAE (tyrosine 3-monooxygenase/tryptophan 5-monooxygenase activation protein epsilon)
- JAZF1 (JAZF zinc finger 1)
- SUZ12 (SUZ12 polycomb repressive complex 2 subunit)
- CD38 (CD38 molecule)
- ESR1 (estrogen receptor 1)
- PGR (progesterone receptor)
- PHF1 (PHD finger protein 1)
- VIM (vimentin)
- IFITM1 (interferon induced transmembrane protein 1)
- ZC3H7B (zinc finger CCCH-type containing 7B)
- KRT20 (keratin 20)
- BCOR (BCL6 corepressor)
- LIAT1 (ligand of ATE1)
- NUTM2A (NUT family member 2A)
- NUTM2D (NUT family member 2D)

Disease: Uterine Corpus High Grade Endometrial Stromal Sarcoma
UMLS: C4287594
